Organism: Homo sapiens
Source: Enrichr library Tabula Sapiens
Set type: marker genes of a cell type
Resource: https://tabula-sapiens-portal.ds.czbiohub.org/

Genes (100):
ACTG1, ARHGDIB, B2M, BTG1, CD3D, CD3E, CXCR4, DDIT4, EEF1A1, EEF1B2, EEF2, EIF1, FAU, FTH1, H3-3B, HNRNPA1, ITM2A, JAK1, MT-ATP6, MT-ATP8, MT-CO1, MT-CO2, MT-CO3, MT-CYB, NACA,
NDFIP1, NFKBIA, PFN1, PTMA, RACK1, RPL10A, RPL11, RPL12, RPL13A, RPL14, RPL15, RPL18, RPL18A, RPL19, RPL21, RPL27, RPL28, RPL29, RPL3, RPL30, RPL32, RPL34, RPL35, RPL35A, RPL36,
RPL37, RPL37A, RPL38, RPL39, RPL4, RPL41, RPL5, RPL6, RPL7A, RPL8, RPL9, RPLP0, RPLP1, RPLP2, RPS13, RPS14, RPS15, RPS15A, RPS16, RPS18, RPS19, RPS2, RPS21, RPS23, RPS24,
RPS25, RPS26, RPS27, RPS27A, RPS28, RPS29, RPS3, RPS3A, RPS4X, RPS5, RPS6, RPS7, RPS8, RPS9, RPSA, SARAF, SOX4, SRGN, TMSB10, TMSB4X, TPT1, TSC22D3, TXNIP, UBA52, ZFP36L2

Set: Thymus-thymocyte
